ventral spinal cord interneuron fate commitment
Homo sapiens, miEAA, miRPathDB GO Biological process mature

microRNAs (3):
hsa-miR-128-1-5p, hsa-miR-128-2-5p, hsa-miR-378a-3p
